Organism: Macaca mulatta
Source: Gene Ontology annotations
Aspect: molecular function
Evidence codes: IBA biological aspect of ancestor; IEA electronic annotation

Genes annotated directly (1):
- TKFC (triokinase and FMN cyclase): enables, IEA; IBA

GO term: glycerone kinase activity
Catalysis of the reaction: ATP + glycerone = ADP + glycerone phosphate + 2 H+.
Identifier: GO:0004371
Parent terms: is a kinase activity; is a phosphotransferase activity, alcohol group as acceptor
